GO term: cyclin-dependent protein kinase activity
Species: Candida parapsilosis CDC317
Database: Gene Ontology annotations
Description: Cyclin-dependent catalysis of the phosphorylation of an amino acid residue in a protein, usually according to the reaction: a protein + ATP = a phosphoprotein + ADP.
Identifier: GO:0097472
Parent terms: is a protein kinase activity
Child terms with annotated genes: cyclin-dependent protein serine/threonine kinase activity (1)
Aspect: molecular function
Evidence codes: IEA electronic annotation

Genes annotated directly (2):
- CDC28 (cyclin-dependent serine/threonine-protein kinase): enables, IEA
- CPAR2_207040 (TFIIH complex serine/threonine-protein kinase subunit): enables, IEA
